Organism: Canis lupus familiaris
Source: Gene Ontology annotations
Aspect: biological process
Evidence codes: IBA biological aspect of ancestor; IEA electronic annotation

Genes annotated directly (2):
- SLC6A15 (solute carrier family 6 member 15): involved in, IBA; IEA
- SLC6A17 (solute carrier family 6 member 17): involved in, IBA; IEA

Genes annotated directly: involved in, IEA (6):
SLC7A8, LLGL2, SLC43A2, SLC7A5, SLC7A6, SLC3A2

GO term: L-leucine transport
The directed movement of L-leucine, 2-amino-4-methylpentanoic acid, into, out of or within a cell, or between cells, by means of some agent such as a transporter or pore.
Identifier: GO:0015820
Parent terms: is a branched-chain amino acid transport; is a neutral amino acid transport; is a L-amino acid transport
Child terms with annotated genes: L-leucine import across plasma membrane (3)
